# Neurilemmoma

Organism: Homo sapiens
Source: Harmonizome dataset DISEASES Text-mining Gene-Disease Association Evidence Scores 2025
Set type: disease
Association: gene-disease associations from automated text-mining of biomedical literature
Measurement: association by text-mining

Genes (533):
NF2, NF1, CD34, KIT, SOX10, SMARCB1, LZTR1, ANO1, PRKAR1A, ENO2, CD99, CD99L2, RDX, CALD1, MSN, SYP, GFAP, EZR, PDGFRA, DCAF1, CALB2, CD68, TP53, STAT6, TLE1,
TCHP, NAB2, LATS1, EPB41, AKT1, CDKN2A, NCAM1, EGFR, TRAF7, PECAM1, BCL2, SSX2, MTOR, EWSR1, UPRT, CTNNB1, SMARCE1, B3GAT1, PRKACB, NRG1, PRKACA, BRAF, ERBB2, PRKACG, AMOT,
MYOG, MDM2, PIK3CA, SSX1, SH3PXD2A, PDGFRB, CHGA, MEN1, NGFR, CLDN7, CLDN1, VGLL3, NFIC, LATS2, ALK, CEACAM5, PIK3CG, S100B, RASA1, KRT7, NTRK1, CCND1, PIK3CB, PIK3CD, MBP,
NES, ERBB3, MITF, PGR, MME, SAV1, PTEN, SDHB, OLIG2, CDK4, MYOD1, POMC, YAP1, SDHD, TYR, IDH1, SS18, EGF, PAX3, SST, SUZ12, PRX, FOLH1, CDC42, MYC,
SMARCA4, SLC2A1, NGF, EGR2, TERT, TSC2, TEAD1, CD44, ATRX, GNAQ, MYH14, SSTR2, PXDN, MUC4, PXDNL, PDE11A, PAK1, AMOTL2, WWTR1, SRC, WT1, CDH1, UCHL1, NRAS, NTSR1,
JUN, H3-3B, CD163, RBM5, RET, CAMTA1, TGFB1, MYO7A, CREB3L2, PDPN, TFE3, SHH, PTK2, ESR1, MAP2K1, PCNA, GNA11, MYEF2, ARID1B, KRT20, PRL, IGF1, MET, AFP, MGMT,
ALB, SUFU, FGF2, GFER, FLT1, NTRK3, H3C12, NKX2-1, AXL, KRAS, KLF4, MAPK3, KDR, CDH17, CASP3, ARHGAP17, PXN, H3C13, PAX8, PMP22, PTCH1, COQ6, GJB2, H3-4, FUS,
MAMLD1, H3-5, PDE8B, COCH, PTPRC, MYCN, SEMA3F, CD274, SOX2, ATOH1, GAPDH, ALPK2, SRY, GNB1L, KIAA1549, CD8A, POSTN, SDHC, DDR1, HRAS, PRKAR2B, FN1, S100A1, SOX9, IGF1R,
MB, SPRED1, MPZL1, SSX4B, KITLG, WWC1, SSX4, CDKN2B, NEFH, ARID1A, BIRC5, LIMK2, HEY2, GLI1, HIF1A, PEX5L, TNFRSF8, KRT5, TNK2, CREB1, PIK3C3, MN1, IDH2, RHOA, RBFOX3,
CRP, VIM, STAT3, GAS6, MMP2, CANX, GAP43, IL6, PTPN11, INS, CRYBB2, PPP1R12A, TNF, IGF2, LIMK1, CD1E, ACTB, BDNF, SDHA, HGF, RAF1, CREB3L1, SSX2B, CD1A, CDKN1B,
CCNL2, CCN1, SLC26A4, CD1B, CCN2, ERBB4, PDGFB, CXCR4, VGLL4, DICER1, PRKX, MMP9, DES, HSP90AB1, CR2, ABCA2, PPP1R14A, KLK3, CD4, CDH2, TYRO3, HSP90AA1, FGF7, RASSF1, GDNF,
CNP, CDC27, CFL2, PATJ, MOB1B, STK3, ERBIN, CDKN2C, BRCA1, CD1C, FGF9, USP6, BANF1, SCARF2, FGFR1, ATP4A, AMOTL1, CFL1, H3-3A, POU5F1, TP73, TMEM127, TSC1, ABL1, CD1D,
L1CAM, CDK6, GAST, ATP12A, FGF6, CMBL, CDX2, FGF4, MOB1A, HDAC9, EPB41L3, SMARCC2, SPTBN1, FGF3, EZH2, FGF8, FGF20, KRT19, STK11, FOXO1, CHEK2, FGF10, IL1B, FGF16, FGF5,
PRKCQ, PTGS2, FGF18, GATA3, FOS, FOXD3, HSPA4, RPS6KB1, SMARCA2, MAG, NKX2-2, FGF22, HMGA2, SEMA3D, OTOF, FGF17, SNAI1, VIP, CNTF, STK4, MLH1, PMS2, SMARCC1, MAML3, ANKRD1,
POU3F1, RAD54B, TMPRSS3, KCNQ4, LAMA2, NTF3, DNTT, CRYM, DDB1, PTGDS, AIF1, CHD9, MSH2, SERPINA3, CUL3, MLANA, SDHAF2, CDH19, PDLIM2, CSF1R, MSH6, NCOA2, GNAS, NOTCH1, POLR2A,
FSBP, SMO, CD79A, LGALS3, NTRK2, SIRAL1, IL34, FH, AP1B1, DGCR8, CABP7, TG, SDC1, MIB1, DNAH8, PAX7, FABP7, CCNB3, TMC1, AGAP2, ZNF444, CR1, ATM, GSDMD, PARP1,
KRT8, SNAI2, SLC1A6, PRKAR2A, AR, ATF1, TP63, CASP9, KRT18, GAN, MMP14, TAOK1, ARID2, CAV1, ROS1, OLIG1, CUL4A, SOS1, VGLL1, NEU2, GJB1, COL1A1, GAS2L1, MUC1, PLP1,
FKBP4, KRIT1, TEAD4, IFNG, MUTYH, ETV6, PRKAR1B, BRD4, ITK, CRB3, CXCR6, GRB2, S100A6, EIF4A2, NFIB, PAK2, ILK, NFKB1, BCL6, GJB6, CD5, RASL10A, KDM5C, EZHIP, USP8,
NCMAP, SERPINA1, ZNF850, AURKA, FOXM1, SCRIB, PTPN14, ENG, AREG, BMP4, FAT1, GSK3B, PMP2, TGFA, CD63, CDKN3, ITGB1, ZEB1, EPHA1, MYB, DDTL, CASP1, PGM1, PLAG1, DCLK3,
CXCL16, CHD7, SSTR1, PBRM1, RAP2A, EPHA2, ZNRF3, SEMA3B, SMAD4, CIAO3, ADGRG6, VGLL2, MKI67, BRCA2, SCHIP1, SSTR5, NRG2, SPN, OR2AT4, IQCJ-SCHIP1, RNMT, PLK1, TAC1, CASP8, BAP1,
PROM1, TTR, FGF1, ANXA5, RHEB, POU4F3, OR52E5, ATP6AP1, MERTK, FLNA, AIP, NANOG, CDKN1A, FAM186A, TWIST1, SNCA, TIMP3, PMEL, CSF1, PDCD10, REN, THBS1, SPP1, TEAD2, PAX5,
ITGA6, MC2R, CXCL12, SATB2, PDGFA, CDK2, BAX, MED12
